# HNRNPL (heterogeneous nuclear ribonucleoprotein L) (part 1 of 3)

Organism: Homo sapiens
Source: TFLink, small- and large-scale evidence

Targets (8185):
ID1, SCX, TBX3, RCC2, ACAP2, NAGS, MRGBP, SETDB2, PSMG3, TOB1, NPM1, GTF2H3, CIBAR2, SFXN1, TFAP2A, FABP5, ERICH1, FANCB, PPIL6, RPL15, RRN3, SYK, C9orf152, PDSS1, MAK16,
PGAP2, FOXO3, DNAJC19, RUNDC1, CLTC, ARMC8, CDH24, SS18L1, PFKFB2, VPS29, RER1, TMSB4X, CRYBG3, UNC13D, SGMS2, P4HB, STARD9, IPPK, ZNF791, SNX11, OLA1, PPIA, SACK1H, GCN1, ESF1,
SUCLG2, GPRC5C, ANGPTL8, SAE1, MAOA, OGDH, UBE2L6, RBM34, SIAH2, CHPF2, NLN, POLE, SLC9A1, TRAV20, ZDHHC11, MCC, TMEM169, PPIP5K2, RGN, SUMO2, SH3BGRL3, PMAIP1, SPSB1, RASD2, RNF43,
CLCN7, KCNH1, MINPP1, SHF, AOPEP, CSNK1G1, PICALM, FOXK2, RPL7, GATAD2A, R3HCC1L, TANGO2, FAM131A, RSRC1, TNFRSF10D, RNF6, PSMC2, EMC1, NOXA1, VDR, HMG20B, TMEM222, ATP13A2, ITPRIPL2, NUF2,
ANKIB1, AUP1, IRAK1, C2CD5, CPT2, SELENOS, CALCOCO2, ZNF354B, SHLD2, CPQ, STXBP3, SYPL1, ZFP2, OCEL1, PIGL, ELAC1, TMEM9B, LRRC42, VAC14, YBX2, NOX5, OTOP2, WTAP, TIMM44, IER2,
SOX8, PRKD1, DEGS2, TNFAIP3, RELN, MTFR1L, HSPBAP1, PHLDB2, CD22, RITA1, CAMKK2, TRAP1, TRAPPC4, PRKAG1, EXO1, GIT2, LFNG, RPL13, TRMT61A, MOGS, SERPINA1, MAN1B1, CTSV, IBTK, LGMN,
RPL17, ETFB, SORL1, KLHL22, PRCD, LRRC8A, PDIA6, MTCP1, TMEM132E, MIX23, SH2D7, RPS11, FBXO45, NCAPH, QSER1, PRKACB, CCNF, NBEAL2, MTMR2, C8orf33, KLK6, SYP, SERPINA11, GNA13, MRPL24,
GCGR, XTBD1, TRAM1, DTD1, MFRP, ACTR8, CNIH3, GSN, BMPR1A, FNDC4, DHX36, ZBTB9, NTN1, PKD1L2, PSMF1, CLCN6, RUSF1, CHST1, USP48, PRDM4, CAB39L, MED23, GNAL, WDR74, CCDC13,
VSIG10L, NIPA2, SEC14L4, ZAR1L, CHMP4A, FUZ, JPT1, STIL, CCDC88C, ZNF627, MOCS1, SPPL2B, PSMD6, TARBP2, RPS15A, SCFD1, RPL5, EDN2, TRIP12, ECH1, MRPL20, CALML4, PDXDC1, TMEM170A, PHF21A,
NUP50, RAB39A, AP4S1, KCTD15, SPINK4, SLC3A2, TRIM26, STARD10, RPGRIP1, TRIP13, FBXO31, IL17REL, HGS, ISL2, OBSL1, NOP56, PSMB8, ADGRD2, ZNF444, FRMD8, TCEA2, KAT6B, RPL23, NDUFA3, TELO2,
TTLL3, HPF1, PFN1, ZBED8, C5orf63, SURF6, TMEM63A, ZNF497, SLC61A1, SEBOX, SLC12A7, WDR37, CAPRIN1, RBBP4, FAM222B, ZNF771, SPP1, AMOTL2, PPIL2, TMUB1, VDAC1, P3H2, FHOD1, NECTIN4, TRRAP,
DENND2C, GOLGA8B, PDSS2, KPNA1, RO60, SIGIRR, TRADD, RBPMS, RCAN2, RASA1, TBX2, LCN10, SLC25A34, TBC1D14, CAPZA2, COMT, SCAF8, SEMA3D, ANKRD13D, UBE2Q1, NT5DC1, ALG11, RASGRP2, ZNF182, GMPS,
NADSYN1, ZBED1, LRTM2, GRPEL2, OSGEPL1, RBM39, CEP120, FAHD2A, TSC2, GATA2, SLC25A6, SMG1, CNP, MED7, RIOX2, COG2, CCDC150, HARS2, ZNF217, OSGIN2, SERINC5, CANT1, CEP131, GAS2, EFL1,
XBP1, PMP22, FA2H, ZSCAN9, ZC3H7A, DCUN1D3, PRDM10, PFAS, LRRC71, HSP90AA1, ARFRP1, HNRNPC, GPR137, TUFT1, EDF1, ZBTB44, TATDN3, SGK2, TKT, FGD4, GSDMB, CCN5, ZNF516, ZNF778, DCAF17,
TMBIM4, PPIF, ACTL6B, CCDC47, PHYKPL, TLCD3A, RFC5, FXYD2, EIF4A1, PTGDS, DHX32, PCDH9, CCNG2, TMED10, CNPPD1, RBM3, PRSS45P, U2AF1L4, SLC71A3P, TMEM123, ATAD2B, DEDD, GNPDA1, SRA1, ZNF721,
UBA5, FBXO27, MRPL53, TUBA1B, TMSB10, STK11IP, CCDC121, AKT1, ENTR1, ERAL1, TM7SF2, HIRIP3, PHLDA1, SLC35F6, UBE3D, ANAPC10, RFX5, POLRMT, PSMA4, KIAA2013, NDFIP2, SOCS3, AP1S3, GEMIN6, TRDMT1,
PITPNC1, MAFK, MDM4, GTF2IRD1, CCAR2, DNAJC10, NARS2, SF3A2, EMC6, SLIRP-OT1, SPECC1, PNRC2, NSD3, ENOPH1, IL15RA, MTHFR, CD99, FANCA, SFI1, MSX1, VPS9D1, MPLKIP, KRI1, MTG2, TNPO3,
DIDO1, RAMP2, PLOD1, VCL, SLC27A4, SACK1A, TNFRSF19, RIN2, SNAPIN, RPS15, SDHAF2, CIAPIN1, PPP4C, ENDOG, MGAT4A, GRWD1, ATP5MJ, KCNH3, SLIRP, LIG4, ZNF581, CHCT1, ADAM17, KRT15, ZNF593,
FARSA, ATG5, COBL, CLTCL1, RPAP3, SPATA1, LRRC14, OGG1, HAPLN1, SLC25A24, UACA, TMTC2, USP19, BCAN, ADGRG1, TENT4B, DECR2, NXPH3, ATP6V1H, NIFK, GFUS, VCP, CFAP251, ZC3H13, CFAP61,
MYO15B, PDAP1, FREM1, H2AC6, CHST13, GPATCH2L, CCDC148, TMEM70, SLC27A3, COL4A2, HAGH, FRAT2, BOK, COMP, CCDC163, IL18R1, MSLN, TTC6, MTHFD1L, BAD, RETREG3, C11orf86, MTA1, CTDSP1, TNS4,
SNORC, SLC39A8, KATNAL1, COPZ2, ZNF91, USP46, CABP4, NDUFS7, TRIM13, CMTM7, CDK17, CTCFL, RRP8, TIMM23, PIP5KL1, SFPQ, SMC1B, PLPPR3, PHF19, HSPA4L, PACS2, NIPSNAP1, DYNLT2B, RAD23B, CHEK2,
ITIH1, RCCD1, SCAND3, ACTR3C, EIF4H, ATRIP, RXRA, FBXO21, THBS4, IDH2, DENND1B, TAF7, RPL4, CCDC71L, TTLL11, PTGES3, CIITA, HNRNPDL, ANKRD36C, TOMM34, OXTR, PSTK, ANKRD27, IMPA1, RPS12,
ABCB10, GLB1L, ARL8B, PIR, CHMP3, PRDM16, FAF1, NHSL3, XAF1, ACP1, ACSL1, FBXW11, EXOC2, SLC75A1, CLIC1, PCGF3, VPS35, HSPA1B, RAG1, SPATA6L, RRAGD, AIFM2, DIPK1A, STAR, ZYG11A,
MIA2, TNFRSF21, LONRF1, DVL1, SAXO5, ACTR2, POFUT1, FKBP10, RPP25L, SEC23A, HMOX1, NDRG2, CAMK2D, NCK1, KIF3C, GAB2, RABL2B, RARA, KCNH2, HJURP, CREG1, MAMDC4, CEP152, DNAJB9, NEIL2,
CRLS1, POLR3E, KISS1R, IFT46, TACC3, MLH3, PMPCA, CTBP1, MTERF2, CTTN, RIC8A, ZSWIM7, NMU, RWDD3, TMEM117, SZT2, PROX1, CABLES1, DPF3, MTG1, DMAC2L, ZNF519, RAPGEF1, GPN3, KCNG3,
UPK2, RNF213, LENEP, EIF2AK2, BMP8A, DBP, GNE, GRK5, NOC3L, HNRNPAB, COL1A1, SLC16A4, RAD52, MTRR, NFRKB, SYT8, ZBTB37, VWA1, TRIB1, HAS1, EIF4G3, EDC4, CHD7, COA8, CALML5,
TERF1, MSL1, SBNO1, EXOSC10, KCTD13, LCOR, HOXB2, RUMY1, FIZ1, BAIAP2L1, EIF4B, RUFY3, CLK2, TMEM45B, CYP27A1, KLC1, PTCH1, SAT2, TACC1, ATL2, IGSF23, HPN, FGD6, DNMT3B, INTS5,
TASOR2, RBM47, COX6A1, KLHL17, USP13, RPL9, POLL, SEC14L1, CIPC, WDR26, GAB1, RAD54L, EXOSC1, ADAT2, STAT5B, ZNF707, CC2D2B, CASC3, ATP1A3, CLCN4, PIK3CD, PCOLCE, ZNF710, CATSPERG, PLCB4,
CARM1, HTD2, MED1, PRC1, ME2, KCTD1, WASF2, PFKP, COL11A2, G2E3, GDPGP1, H2BC15, SMARCA2, IKZF1, TMEM181, MOGAT3, SYT17, SLC7A7, MAP1S, CCNDBP1, BLTP3A, HPCA, IVD, ABI2, FUBP1,
PNPLA3, PIP5K1B, PER2, TRMT5, PRR5, VAMP7, AUH, CLN8, MRPS10, RTKN, FASTK, JMJD4, POLE2, PRKX, PSME3, ZNF787, MRPL33, KRABD5, AXL, HES5, NAGLU, PROSER1, NAE1, NOM1, RIPK4,
FHL2, BCL6, MEF2A, OSBPL3, REXO5, RRP15, MYBPHL, SLC5A3, PGK1, PELI1, EXOSC6, NR6A1, MARK2, AP1B1, LIN7C, DIP2A, GPAT3, APOF, PPP1R37, PRELID2, BZW2, RCOR3, RDX, MXI1, EML2,
ARFIP2, RGS20, RHBDL2, DCUN1D4, PSIP1, MATCAP1, KPNA7, NT5DC4, CDK5RAP2, MARK1, TYW5, TBXAS1, GADD45A, POLN, CCDC57, CHD3, TBX1, AKAP17A, COQ8A, SUPT20H, SCMH1, TRIP10, RGL3, RPAIN, ARF1,
ZFYVE9, RUNX1, S100PBP, REPIN1, TRMU, CASP9, ARRB1, EPM2AIP1, KDM6A, C19orf38, SLC33A2, OTUD5, C21orf58, RNF19A, FIS1, FAM47E, SLC15A4, CHMP7, RNF208, STING1, DNAJC2, CYFIP2, IGF2R, GTF2A1, RTL8A,
CCDC102A, BACH1, LRRC23, SYN3, COQ9, MMADHC, RMC1, MAPKAP1, CCDC134, ZNF792, ASB3, ITGB3, NLRP1, PRSS21, PRIM1, HSDL2, MPHOSPH10, SLC41A3, C19orf12, BTN3A1, FAM162A, PLAGL2, MSLNL, CCDC71, TMEM41A,
SOCS7, DVL3, ABHD15, ADCK2, TRIM4, FAM53A, GMPR, VAPB, RPUSD1, DAB2IP, SSC4D, BBIP1, DDX59, MDN1, GCFC2, ENGASE, CCNL1, RASSF1, ILK, STK32C, ZNF490, PLA2G12A, C2CD4A, ELMOD2, RAB14,
CDK19, RACK1, IRF3, GNAS, SLC45A1, SMCO4, HSD17B8, GLT8D1, RGL2, SIN3B, GFI1B, NOCT, PTGES3L, UGCG, CSAD, PABPN1, NET1, KIF13A, STIM2, IL1RAP, CDK16, CKAP2, NRN1L, TNRC18, DPY19L1,
ENG, CNNM3, SELENOP, SLC4A2, LYSET, YPEL5, TMEM64, TBCK, LRCH3, PHLDB3, CRBN, UBIAD1, SRSF7, FRAS1, TTC19, ZNF569, C22orf46P, OAZ1, MBOAT2, CDC42, SDF4, ROCK2, MTARC1, B3GNT4, ARHGEF3,
ATP5F1A, COPS7B, ZNF600, POLG, ING1, RPF2, PTGER3, C3orf80, TRPM1, NRDE2, FAM13C, SLC60A1, PAICS, TEX9, MUC2, RPA1, TRPC4AP, PITPNM1, USF2, ZNF197, ARHGEF7, ILF3, SLC25A25, DPH7, HSD17B7,
IFT74, MARK3, TAF13, ATP5PD, LATS1, NRBP1, ISG15, ALG1, H1-2, COQ5, NECAP2, PPM1G, SLC4A7, CPAMD8, PGCKA1, SH3GL1, MCM5, HSDL1, MRPL2, TPRKB, METTL5, KAT2B, TPD52L1, NCKIPSD, SLC2A4,
CEP250, BLVRB, VAX2, CHCHD1, SCAND1, CDKN3, IMMT, PCNT, IFT88, ADAT3, PHPT1, PSMA5, PGBD1, BOP1, ARHGEF11, UTP25, AMD1, ETV6, TP53I13, PDGFRB, VPS18, ZNF431, YAP1, DGKH, IL11,
MRPS14, STKLD1, DCTD, CCN1, CSGALNACT2, NT5M, ARHGAP40, FAM229A, TIMM23B, UHMK1, SRPRB, SPRY2, EAF2, RAD9A, FNDC5, A1BG, UROS, GLYR1, RPS9, TDRD1, LAT2, MBOAT7, PCDH1, SEC22C, ARPC1B,
SLCO4C1, SPHK2, NEURL3, GLOD4, PCLAF, TIMP3, RFWD3, ENOX2, RAB11B, MED14, CD83, PAXBP1, SNX12, NTHL1, ABHD5, LOC400499, EXOC5, RFC1, MRM2, ANKH, LSM14B, IRF2, CHTF8, STK17B, TMED4,
MEIS2, STK25, PRR18, LRP8, TMEM164, SH3BP5, SLC35A3, RIN1, CLDND1, TRNT1, SLC39A10, MSI2, FBLN1, PSMD4, FBXO36, MBLAC1, COPE, VOPP1, SERPINB1, OSCAR, LIM2, SNTA1, EIF4EBP2, PET100, SRP72,
BCL6B, ZDHHC5, PRP4K, LMNTD2, HMGCS1, TUBG2, CUL3, MMP23B, FAM120AOS, SFTPC, HBA1, CCT4, ARX, MCIDAS, CXADR, KLHL21, NAGA, EZR, SLC27A5, COG1, MTA3, TOR4A, ABHD14A-ACY1, CHGB, SPHK1,
METTL4, KCNQ1, HHATL, C1orf35, VCPKMT, PIAS2, CAPG, TNRC6A, GOT2, FBXO9, NOL3, SP4, ATP13A4, NFE2, ASB8, CCNA2, RBBP6, DNAJB12, FAM120C, NUDT17, ALG3, MPHOSPH9, SLC7A5, G6PD, SLC11A1,
TRIP6, PAM16, LYPLA2, CENPF, COG6, PRDX4, CFAP97, ENKD1, AFF1, P2RY2, CCDC138, UQCC6, PEX10, ZSCAN30, TMEM59L, MAZ, CAT, SORD, TP53BP2, KRIT1, LCN12, ATP1B3, MGST1, GPR62, NASP,
RMND5A, MPPE1, SGSM2, PDE9A, CALM3, RAPGEFL1, EPC1, SLC47A1, EMG1, SIL1, KRT80, NDUFB10, PPP1CB, KHDRBS3, YJU2, ERCC6, SBF2, CHGA, ZNF555, PLEKHG5, CXCL16, TAF9, HGH1, PRXL2C, PHC2,
DDX52, MEF2D, MAPK3, SUN1, TP53I3, DPYSL2, MRPL34, PIGBOS1, RNF2, UBE2N, CLDN16, CDKN2AIP, SLC6A19, TSHZ2, TIE1, ANXA4, UQCC4, HRAS, ZNF404, MIS18BP1, CLCF1, LZTR1, WDR35, OSMR, SQSTM1,
MRPS5, SERPINE1, OARD1, SLC22A5, BIN1, TET2, PEX2, FOXJ2, PSME1, INTS8, SYNPO, BCOR, H2BC21, AURKAIP1, HASPIN, ARHGEF16, MVB12A, TLK1, ETV3, DCUN1D5, AFMID, NLK, GATM, EXOSC9, MKKS,
RBP7, GLIS1, FAAH, SLC2A8, MUTYH, BCAT2, ZNF518A, PLEC, TCF25, ANKLE2, RBM12, EPHA2, SPIRE2, PROC, OGDHL, MFSD2B, POLR2H, DGCR8, PSMD14, OPLAH, PEX13, PRM1, PGBD3, C5orf34, UGGT1,
SORBS3, PRRC2A, DCTPP1, FAM78B, ARHGAP23, KIF20B, HSPA4, IMPDH2, LONP1, ZNF207, DENND2B, TBL1XR1, GPR157, RAD1, BRI3BP, GCA, RNF139, LRRC57, ACTR10, RBM26, PLK3, EPG5, CALM2, DHX58, RHCG,
NKAIN3, LINGO1, PDGFC, IRF1, ADAMTS14, PRRT1, MBD6, CTU2, DAPK1, TLR5, TBX21, AGL, SMYD3, BICD1, AFG1L, TLE3, WDR25, FAR1, FAM149B1, CFAP410, SCO1, TAF4, TRAPPC2B, B4GALT5, RBAK-RBAKDN,
RCL1, SEPTIN1, FARP1, PHLDB1, SARS2, AQP5, GIGYF2, REV1, H3-3A, SYBU, GCLM, HUWE1, VSIR, PA2G4, DES, LRRC37A3, LAMP1, CYSRT1, PTMA, FBLN7, TRAPPC1, CCDC97, CDC42SE1, RPP38, SMARCA4,
EIF4G2, TXNRD1, ARHGAP42, MDK, PRKCB, BFSP1, TAS1R1, KLLN, CTDNEP1, RPLP0, ADHFE1, PPM1N, ATR, LRP5, ZNF638, ITIH3, TRIM8, UBALD1, TRAPPC3, SCPEP1, TOMM20, GPT2, AK4, ACSM5, APOC4,
SLC25A23, GCHFR, SLC31A2, ZZEF1, SYMPK, PECAM1, SYDE1, SKP1, SFXN2, TEDC1, PXT1, ZNF646, TEF, TET3, RPL32, FBL, RRAGA, PCK2, VTN, OSR2, INCA1, ZNF500, NEUROD2, ADA, TOPBP1,
AGAP1, GATA6, AAAS, NDUFS3, STX8, HAUS7, FOXP1, APRT, UBXN2B, MFGE8, S100A6, CENPA, PON2, INTS11, EXOC3, NAXD, SOWAHD, KIF2C, RAB11FIP2, C4orf36, MYH7, NPTXR, SOX12, CDC27, SEC16A,
NUP85, TONSL, PIWIL2, COMMD1, HAMP, PDE4A, HDHD2, TMEM208, FDXR, LIPA, SIRT1, RBAK, TRPT1, SRRM3, SP1, VEPH1, GPR17, CHADL, SET, B4GALT1, FRMD1, DUSP16, DUS4L, GMNN, PLA2G6,
RAB5IF, NTMT1, ZNF653, ABHD8, MKLN1, AIMP1, RHPN1, DNAH2, UPF3B, CCDC12, CILP2, B4GALNT4, MPV17L2, STYXL1, LAMTOR5, PIERCE1, YAF2, MRPL15, LCN8, POLM, RIPK2, MYO1F, MRPL39, TMX2, DRC4,
CFL2, RNF168, TFF3, PHF11, FANCL, TSNAXIP1, ENC1, AP4E1, EIF2AK4, TACO1, IL6, SDCBP, GID4, HNMT, SRGAP1, CHRNB4, TTC4, S100A4, ZBTB20, PIK3R2, ST6GALNAC2, SPOCK2, PRKAR1A, INTS3, SPSB2,
N4BP3, EIF4EBP3, CAMK2G, GSC2, ST7, C6orf132, ZNF232, ZNF329, TRIOBP, GLCCI1, CTPS1, TSPAN12, NCKAP1, RNF187, P3H3, PKP3, TP53I11, DHODH, CIAO2B, RMND5B, ECHDC2, SAV1, CLBA1, GPD1L, MLXIP,
LKAAEAR1, LMBR1, MACF1, XPO5, LYAR, ISYNA1, SLC38A12, ADIG, ZDHHC2, EDAR, MFSD8, RAB3D, AMOTL1, DDX50, LEPR, RTCA, RAE1, WAS, GGA2, IL4I1, SRCIN1, MAD2L2, GNPNAT1, TMEM69, COMMD5,
RNF185, UBA2, YWHAE, NME1, CDK8, DRC7, UNC119, CERS4, MIP, BECN1, OBSCN-AS1, GARNL3, CMTM3, PRPF4, UBE2I, CPED1, DOP1A, TXNRD3, KLHDC3, RPL7L1, NUDT22, MAP3K5, WAC, MATK, NAT16,
PRPSAP1, CTU1, TTC23, LIMK2, RABEP2, GDNF, SLC2A6, CCDC154, BAHCC1, MAPK8IP3, COL2A1, SLC30A10, DLG4, GTF2I, FASTKD3, RTCB, BAG6, PIAS3, ETV4, MMEL1, KIFAP3, DIXDC1, NAALAD2, HIGD2B, GRK2,
UBQLN4, CYB5R4, H2AC7, ODC1, POMGNT1, ACACA, COXFA4L3, CENPN, INO80E, PLEKHO1, SLC46A1, RAB7A, PPIH, HAUS6, BOLA1, KRTAP5-5, RBP4, DNPH1, IL17B, NR4A3, GRK4, DMWD, RNF227, MLLT6, MYLIP,
CDK2AP2, EIF2S3, ACP6, MARCHF7, CYP21A2, CHURC1-FNTB, YIPF2, ROBO3, MAST3, RAB11FIP1, BSCL2, FAT1, BLTP2, CELSR1, UBXN6, ESR2, SLC6A12, FHIT, DHX34, AMIGO3, TMEM94, C1orf122, COQ10A, SIAH1, CLYBL,
PLAG1, TLN2, PRPS2, AASDH, BICD2, FRS3, SNRPD1, TOR1B, SH2D4A, WDHD1, MRPL37, ALAD, ASAP2, ZFAND3, CNTD1, ZNF668, METTL17, WDR87, CNIH2, TEX19, ANAPC5, FAM220A, TRIM2, CRELD1, CABIN1,
CHAC1, TTYH1, SHOC2, LDLRAD1, CBARP, CDKL1, SAR1B, CFAP96, NPC2, HNRNPD, CHRAC1, PARP14, TRAPPC2, MX1, AKAP9, SP5, NACC2, CEP170B, DERA, CARD19, LSP1, TMEM141, SGSH, SENP5, HSD17B6,
SRP9, NCR3LG1, DUSP2, NANS, HEATR6, ABHD4, DTWD2, PPP1R3B, RPS6KA3, SGPL1, C11orf98, ACOT9, PFKFB3, ANKRD13B, FXR1, STRA6, GRAMD4, HSPA5, TRAK2, TTC9C, ANP32A, NUP133, YBX1, DDX42, TCF3,
ANKRD23, ICAM5, CMC1, SLC35H1, MSRB1, LACTBL1, RNF215, ABHD14A, DUSP23, ARHGEF6, MCAT, PNMT, EEA1, BTBD3, CLPTM1L, ERMARD, RNF11, NRDC, BBX, UBXN8, DNAJB1, RAB1B, ZNF266, PTDSS2, TFAP4,
MRC2, VDAC3, ATP5ME, ABT1, CEP112, EPS8L3, SHB, NOP9, GNAZ, PRICKLE4, PAQR7, UBASH3B, POLH, AFTPH, SLC39A3, GASK1B, MRPL42, SMARCAD1, HS3ST3A1, RPS27, CSNK2A1, EPB41L4B, IK, SLC36A4, PTP4A2,
KPNA2, ZGPAT, SPMIP8, DNAJC13, ADRA2B, PATL2, CCNQ, TBKBP1, MRPL1, HOXD10, NHSL1, CFLAR, RAB35, RABEP1, ANKMY1, L3MBTL1, SLC49A3, CREB3L4, POLR2C, FBXO38, CCDC33, COX14, GSR, ATXN2, SERTAD3,
LNPK, ASNSD1, KIAA0930, PHF13, ZBTB42, PTGR3, ARFGEF2, CLDN4, CZIB, RBSN, ROBO1, PTPRK, RPL18A, DUSP7, ZBTB18, IL11RA, LSM4, CDK18, IL10RA, ITGAL, FOS, NRARP, UGT8, DDIT4, KLHL27,
CCDC183, NKD1, KCTD14, LIX1L, MAPK1, POLR2M, PUM2, KIF21A, VIPR1, DDRGK1, RDH10, SPAG1, LENG8, BCKDHB, TADA1, KATNBL1, EMILIN2, PRR5-ARHGAP8, MED31, PPP3CA, ALOX12B, DTNB, GMPPB, VPS41, KDM7A,
ALB, ELMO3, ZNF565, DNAJA2, DKK1, C15orf40, ANKAR, GNG4, TSG101, JARID2, KYAT1, FCRLB, ZNF214, ZCCHC4, LPIN3, TMEM52, CLASP2, HERC1, UBXN2A, BRME1, ZSCAN12, HPX, MPND, RMDN3, IRF5,
ALDH1A2, EZH2, FOXJ3, BORCS7-ASMT, GSX1, SYNGAP1, DNAJB14, ZNF425, WNT10A, ADGRG6, HSCB, LIN7B, FAAP100, MOCS3, BUD13, UTP14A, DCAF7, CYB561, TRIM25, NUCB2, PDLIM2, TOLLIP, ADPRS, HIBCH, MOGAT1,
ROM1, RAB19, TLE6, ACP2, FBXO33, STAP2, SAMD4A, SORBS1, PAFAH1B1, NGEF, RASL10B, TTC27, IQSEC1, PCYT2, DPF2, FAAP20, ARF4, MAX, ZBTB14, SEZ6L2, SC5D, ZCCHC24, GSTCD, TCF12, ZFYVE28,
C1orf167, TMEM184C, ZNF688, PEDS1-UBE2V1, SELENOI, PRKDC, EIF2AK1, RGCC, VPS4A, CD47, BRSK2, MSRB2, RC3H2, VPS37D, ACAP3, ZNF692, F7, PNPLA7, MRPL16, NLGN2, SYNGR2, ZFP36L2, VAMP3, ZNF280D, ENTPD7,
NOC2L, FTH1, CCNYL1, CELF4, C9, SF3B3, USP1, NDUFB8, RPL36, ELOVL2, AGO3, APBB1, GGA1, TLDC2, HPS1, INHBE, BCAR1, KDM4B, TDRD15, UBE3C, CCDC3, ASGR1, GSTK1, STARD4, UTS2B,
OXLD1, SENP1, GPER1, ATP11B, MRPS24, PKNOX2, RFX7, SLC7A6OS, RCAN1, RNMT, CD69, B4GALT4, PPP1R14B, TNFRSF11A, ZNF562, PHF5A, PGGT1B, SOCS2, RHOF, C1RL, ACTR6, GALC, TIMM10B, ELAVL1, ARL6,
ATAD5, DOCK9, FOXA3, UBAC1, ZNF674, RSL24D1, RNF217, DRC10, TTC7B, LDAH, BCL2L12, NCOA3, TMEM42, PAFAH1B2, BTRC, GSAP, OSGEP, HERPUD2, SHCBP1, C6orf47, SWSAP1, CBLN1, AK6, ZCCHC14, HEBP2,
HEXD, ATP5PB, RAB32, H2BC9, GRB2, GRINA, SGF29, DLX4, PIM2, DELE1, PARVA, SNAP29, UBE2H, MAN2B2, TST, PLA2G4F, IL6ST, KDM4D, TMEM86B, MTX2, CCND3, GALP, THADA, TMEM132B, CPLX3,
HERPUD1, MRPL54, CPVL, CDK9, AQP6, FRA10AC1, ABHD18, COL6A2, TRAF2, LRRFIP1, WNT11, CACNA1H, CSPG5, PIM1, SMAGP, USP45, TUBGCP6, HARS1, MEGF8, CRTC1, FASTKD5, MIR9-1HG, RWDD1, ITPRID2, FNDC3A,
DNAJC5, FYRD1, NDUFAF8, RPH3AL, QDPR, WWC3, KIAA1143, PEG10, NEMP2, PDE8A, ZBTB46, TK2, ZNF76, TREX1, CCDC88A, TP53INP1, TSC22D2, CCDC88B, EIF4A2, BCAS4, PYROXD2, DST, CALML6, TCEA1, ATP1B1,
CATSPERD, WDR18, ARID4A, LOXL1, TAF15, HES6, SREK1, CAMKMT, LPCAT2, BAIAP2, RAD54B, BEND3, ELOC, ZCCHC9, MAEL, INSL3, HP, GEMIN5, ZSWIM9, TMEM129, C11orf21, MICOS13, HCFC1R1, SNN, SECISBP2,
DMPK, TMC6, PSMC3, CCNE2, ZNF575, C11orf68, MROH1, ARRDC3, CAPZB, EIF3H, DLGAP4, CLUH, CHD8, ZMYND19, FBXO22, NDUFA12, TARDBP, RRM2, MACROD1, GID8, TNFSF14, SACM1L, LRRC40, PHACTR2, FAM167A,
MAFF, DLEU1, LNP1, COX6B2, MMP15, MYO9A, KMT2E, MRTO4, MCRIP1, SOCS1, REXO4, RAP2B, AKR1C1, LIAS, CTSH, GNB1, LEFTY1, FOXA1, TMEM266, AMT, TFPI, TRIM15, MAGOH, HINT3, PPARA,
MAD1L1, SLC9A5, MAPKBP1, IFITM5, TXNDC16, KHK, HYAL1, DCAF16, SSPOP, CDC25C, TANK, RAD51D, GAK, ADGRE5, PLCXD1, S100A3, TLL2, TCHP, GALNS, PPP4R1, OSBPL10, YJU2B, DENND6B, EVL, ATP5MF-PTCD1,
POP4, HSP90AB1, TBC1D10A, BET1, ARMC6, RALBP1, TBC1D9B, FAM110C, BLVRA, PSMG1, TOMM5, HRCT1, UGP2, DEDD2, GLTPD2, CSNK1D, TRAF3, SBK2, STEAP3, HACD1, SMIM5, MFAP2, MYC, MKS1, TMEM131,
PLEKHA4, CHERP, CDHR2, SREBF2, CGRRF1, ABHD3, TRIM41, ZNF592, KIAA1586, NAPA, EEF1E1-BLOC1S5, ETV5, RHOBTB1, GJC2, ELF3, PFN4, NEK9, CHMP2B, NARF, GK5, TBC1D24, TLCD3B, WDR47, RFC2, CRPPA,
FBLN2, YTHDF2, PDCD6, GPSM3, FPGS, BUD23, LAPTM4A, ATM, SUDS3, FBXO2, ARMH4, TEX261, ZNF345, VPS53, KIFBP, KDM3B, OTUD7B, PSMC1, ZMAT3, DYRK3, VSIG10, GOSR2, DTNA, CSNK2B, AREG,
NKX6-1, XAB2, RPS6, VARS2, RNF19B, ATXN1L, MARCHF8, HID1, CUL4B, NKX6-3, THAP5, TOR1AIP1, CHRNB1, ATP6V0E2, SLC18B1, JAK3, KCNJ11, HMGA2, C12orf57, MEGF9, AKAP10, BCAT1, DNAH11, SULT2B1, CAPN1,
FUS, PLK5, RB1CC1, CDC14A, PARP16, RTN4, MAT2B, AP3D1, GYG2, PSEN2, RAB4A, FAN1, GGCX, GPR137C, PSAT1, ANKRD16, NPHP4, EIF3J, ZNF865, UPP2, HSD3B7, LRP10, ME1, ZC3H3, DDAH2,
SUV39H2, SLC39A14, ABL1, ANTKMT, GFOD1, POLR3H, DHRS3, ATP5PF, INTS12, EBNA1BP2, BCAR3, PPP1R12C, ICA1, LRFN4, EXOC7, ARFGAP2, RPA2, MST1, ZNHIT2, VMA22, FAM174C, APBA3, CARD10, LGR6, CWC25,
COIL, PAAT, PPP5C, BLOC1S1, HERC4, PSME2, IKZF3, PUF60, SND1, CCL20, NUP35, LRRC27, QPRT, TRAF4, SLC30A7, CTNS, LOXL3, ATG13, GDI1, ZNF239, SLC22A7, MORN1, ZNF362, H2AC20, ZNF696,
GNA15, ZNF782, TOMM22, LLGL1, TK1, PLGRKT, GZMM, CFAP20, ARHGAP1, TRABD, DGKA, RAMP1, PDXK, DOCK6, HCFC1, PLCH2, ZFAND2B, DNAJC24, ALDH1L2, ACSL4, SAMD10, PSMD7, DDB2, ZEB2, ADCY7,
WWP1, UBE2D3, CYP26A1, CDC6, ZNF142, RAB26, P4HA2, IDNK, FAM135A, DEGS1, PIDD1, NPHP3, CUL7, CEP63, CD109, NMRAL1, CDC42SE2, U2SURP, ATXN7L3, CPM, NPRL2, MRPL44, MON1A, ATP2B2, NEMP1,
CDKN2C, C9orf40, ARFGAP1, CTNND2, BTG2, NOL8, DRAM2, PDIK1L, SLC35E4, DESI2, NKAIN1, EXOSC3, NUDC, ATP6V1C1, NECAB3, SLC2A4RG, UNC13A, APOE, SP100, SIKE1, RWDD4, XPC, HEATR1, GPSM2, N4BP2,
MBLAC2, TMEM145, CPSF4L, SLC67A1-AS, CD248, DCAF11, PPA1, EVA1C, ORC2, TMED1, NGRN, TMEM68, GEMIN4, WNT3, ARF5, TSN, SETD1B, NFYC, IPO8, KIF21B, ZCRB1, ZKSCAN7, LTBR, NMD3, GIPC1,
CDCA5, ELOVL7, SEPTIN5, NDUFAF6, SETD9, FBXL6, APMAP, BCL2L11, MSANTD2, DLG2, NDUFAF3, ZBTB26, RPL14, ESYT2, ZNF660, DHX29, PLXNB2, PYM1, ID3, PUDP, POP7, MIF4GD, PACSIN3, NYAP1, SON,
CLEC18A, ZNF641, LBX2, TMEM126A, NAB2, HERC3, TMPRSS6, SUSD6, SLC45A3, DCK, PRMT9, MED29, AEN, HELLS, LATS2, TNFRSF18, HEBP1, NFX1, IAH1, CES3, FBLIM1, CEBPA, GPHN, MRPS34, JPH1,
TJAP1, PLCH1, TMEM185B, SYT5, SLC41A1, PXDN, NUP98, IFT54, PDCD6IP, HSD17B12, STOML1, GDF5, KRT8, AQR, SFRP5, ZNF8, ANKRD65, STX16-NPEPL1, HBP1, TAF10, USP9X, COPS9, DTYMK, CNKSR1, ANKRD36B,
SELENOH, MOB3C, CPLX2, AGPS, SPACA5, ACTN4, RNF40, POGLUT1, QRICH2, APOB, PCBD1, MGME1, BPNT1, PGAP6, RUSC2, PRXL2A, OGFOD3, DRD1, RPL22, PSMD5, KLHL11, PARPBP, MTPN, RANBP10, MAG,
NDUFS2, SHLD1, LBH, DNM1L, PPP1R11, DOCK4, DCAF13, HDLBP, TBC1D10C, SPDL1, BAZ2A, RPL21, ATF4, GEMIN8, ANKEF1, RFPL2, NOS3, ZCCHC2, PTPN4, TAF4B, SNX33, MZT2A, FNIP2, TSC22D4, MAGI2,
SCAMP1, RIC1, MFSD6, DAZAP1, RHOBTB3, SLC34A1, CTSA, FBXL18, SYNCRIP, NFYA, SLCO4A1, RFFL, AGPAT4, BATF3, PTTG1IP, STK4, MME, CASTOR1, AGA, LIG1, MFN1, PDE2A, ATXN7L3B, DPF1, STK24,
GSE1, CCDC92, IKBKG, GSPT1, CRYBG2, DYRK1A, CSRNP1, BEST1, R3HDM1, PIGW, TAF6L, SPRYD4, HBQ1, OSBPL5, PLD2, HNRNPF, GDPD2, RPL37, CWF19L1, IL6R, RNF212, RRBP1, DOC2A, SESN1, GPR35,
EFNA3, SURF4, ANK2, FBXO24, CHCHD7, ZNF343, CTR9, GADD45G, PTDSS1, PRR11, SLC2A9, ZNF775, MLX, ACHE, ATPAF2, SAPCD2, TBC1D10B, LUZP6, NDUFA11, AP2B1, NEURL1, PSEN1, PRRC2B, DSTYK, SERF2,
NDRG1, ATL1, WDFY3, C1QTNF12, TRIM9, HDGFL2, CRACR2A, SHARPIN, TBC1D7, MRPL4, CALU, ATXN1, HIP1R, RSRP1, SUGCT, TMEM219, PARP3, RB1, PKMYT1, ZNF670, DBF4B, NEK11, ADGRA3, EMC9, DORIP1,
KIF1B, FSTL3, GORASP2, CEP55, WAPL, CIZ1, CTXND1, HMOX2, AP1S2, EBAG9, ARPC5, CHST15, POM121, RTL10, APLP2, PUS10, NTAQ1, VPS37B, IPMK, CPNE3, MYBBP1A, GBX1, IDI1, CLTB, CFL1,
FGFR3, ARHGAP44, BUB1, MLST8, CCDC78, KPNB1, NSUN4, REEP4, CYB5R5, CFAP119, ZFX, RPL18, DRG2, ZNF219, B3GLCT, ABCE1, DIPK2A, COPS5, GIPC3, VCF2, DSTN, POFUT4, APEX1, RHBDD3, CRIP2,
ITFG2, HDAC11, AHSA2P, TUBB3, PRKRA, ZFAND6, PAOX, SNX17, HSF1, EHHADH, FYTTD1, DUSP9, FGFR4, HMX2, TNFRSF25, GDF15, RNF113A, ZC3H4, DBF4, TENT5A, PHYHIP, TMCO6, SNRNP200, MRPL58, NPB
